microRNA set: Ppih
Species: Mus musculus
Database: miEAA, miRTarBase mature

microRNAs (15):
- mmu-miR-10b-5p
- mmu-miR-665-3p
- mmu-miR-495-3p
- mmu-miR-5135
- mmu-miR-1195
- mmu-miR-129-5p
- mmu-miR-876-5p
- mmu-miR-292a-5p
- mmu-miR-804
- mmu-miR-3089-5p
- mmu-miR-290a-5p
- mmu-miR-1192
- mmu-miR-339-5p
- mmu-miR-10a-5p
- mmu-miR-1199-5p
